glutathione transport
Rattus norvegicus, Gene Ontology annotations

The directed movement of glutathione, the tripeptide glutamylcysteinylglycine, into, out of or within a cell, or between cells, by means of some agent such as a transporter or pore.

Identifier: GO:0034635
Parent terms: is a tripeptide transport; is a modified amino acid transport; is a sulfur compound transport
Child terms with annotated genes: glutathione transmembrane transport (8)
Aspect: biological process
Evidence codes: IDA direct assay; ISO sequence orthology; ISS sequence or structural similarity

Genes annotated directly (6):
- Abcc1 (ATP binding cassette subfamily C member 1): acts upstream of or within, ISO
- Abcc2 (ATP binding cassette subfamily C member 2): acts upstream of or within, ISO
- Abcg2 (ATP binding cassette subfamily G member 2): acts upstream of or within, ISO
- Mgst1 (microsomal glutathione S-transferase 1): involved in, ISO
- Nherf1 (NHERF family PDZ scaffold protein 1): involved in, ISS; ISO
- Slc22a8 (solute carrier family 22 member 8): involved in, IDA PMID:17719021

Further genes annotated to more specific terms (7):
Abcc4, Abcc5, Gja1, Slc13a3, Slc25a39, Slc25a40, Slc7a11
